HT-3
Homo sapiens, Enrichr library DepMap CRISPR GeneDependency CellLines 2023

Set type: genes whose CRISPR knockout reduces the fitness of a cancer cell line
Resource: https://depmap.org/

Genes (397):
AASDHPPT, ADH5, ADSS2, ALDOC, ALG10B, ALG8, ANXA8L1, AQP7, ARF1, ARF6, ARHGAP11A, ARHGAP21, ARHGAP5, ARID2, ARMC10, ASF1A, ASF1B, ATAD5, ATG9A, ATM, ATP5MC1, ATP5ME, ATP5PF, ATP5PO, ATP6V0A1,
ATP6V0E1, ATXN7L3, AURKAIP1, AVEN, BARHL2, BBLN, BMF, BRCA2, BRD2, BRMS1, BTAF1, C1orf122, C1QBP, C2orf68, C2orf78, C9orf50, CACYBP, CAMKMT, CAND1, CASC3, CBLL1, CCDC43, CCDC51, CCNB1IP1, CCNC,
CDC42SE1, CDK8, CEBPB, CEP43, CHD8, CHKA, CIP2A, CIT, CKS2, CLCC1, CLK2, CMIP, CNN2, CNOT2, CNOT8, CNOT9, COA7, COPS7A, COX5B, COX6B1, COXFA4, CPOX, CRTC2, CRTC3, CSH2,
CYB561, CYB5R4, CYP2A13, DDN, DDX1, DDX19A, DLG5, DMKN, DNAJA1, DNAJB6, DOK1, DROSHA, DSTN, E2F1, E2F3, EAF1, EDC4, EED, EGFL7, EHD1, EHMT2, ELOF1, ENO1, EPG5, EPOP,
ERAL1, FAF2, FAM25A, FANCA, FANCI, FANCM, FARS2, FBXL18, FLYWCH1, FOXD3, FOXM1, FOXO3B, FRG2C, FUBP1, FUT6, GJA3, GJD3, GLMN, GLRX3, GMNN, GNPNAT1, GOLGA6D, GOLGA8M, GOLGA8N, GOLGA8R,
GON4L, GRHL2, GRK2, GUCA2A, H2AC7, H2AC8, H2BC18, H3-4, H4C9, HADHA, HAP1, HAPLN2, HAX1, HIPK1, HMCES, HNRNPA1, HNRNPR, HSD11B1L, HSF1, HYDIN, IDH3A, IMPDH1, IMPDH2, IREB2, ISG15,
ITGB1, ITM2B, JAZF1, JMJD6, JUNB, KATNB1, KCNA10, KCNJ9, KCTD10, KIF18B, KIFBP, KLF5, KLHL11, KNTC1, KRT28, KRTAP4-3, LCMT1, LGALS9, LGALS9B, LIN37, LIN54, LLPH, LRRC37A3, LRRC3C, LST1,
LYSMD1, MAD1L1, MAP3K11, MARK2, MEAF6, MED10, MED16, MED19, MED24, MGA, MIPEP, MPRIP, MRPL1, MRPL12, MRPL17, MRPL3, MRPL44, MRPL58, MRPL9, MRPS18B, MRPS25, MRPS28, MRPS7, MSL1, MT1G,
MT2A, MTERF3, MTF1, MTRF1L, MYBL2, MYT1L, NAA35, NACA2, NASP, NCDN, NCOA4, NDUFA13, NDUFA2, NDUFA6, NDUFA8, NDUFAF3, NDUFAF4, NDUFB11, NDUFB4, NDUFS1, NDUFS2, NDUFV1, NFE2L3, NFKB2, NIPBL,
NKAPD1, NME2, NOA1, NPAS4, NPEPPS, NPM3, NRBF2, NSMCE2, NUTM2A, OGFR, OR10A4, OR2B2, OR4C46, OR4D1, OR4D2, ORC3, OST4, OTUD5, PALB2, PCDHA4, PCNX3, PET100, PGM3, PHF12, PIGH,
PIK3CA, PITRM1, PLEKHM1, PNISR, PNKP, POLD4, POLE3, POLE4, PPIH, PPM1J, PPP2R2A, PPP6R3, PRB2, PRR7, PRRC2A, PSG8, PSMC3IP, PSME3, PSMG1, PTOV1, PTP4A1, PTTG1, PXN, QRSL1, RAD51B,
RALGAPA1, RANBP1, RB1CC1, RBBP7, RBM10, RBM15, RBM34, RBSN, RCC1L, RCOR1, RDM1, REV1, REV3L, RFK, RFWD3, RND1, RNF168, RPRD1B, RPRD2, RSAD1, RTTN, S100A11, SACK1E, SAP130, SDHB,
SH3BP5L, SHLD2, SINHCAF, SKIC3, SLC25A1, SLC25A28, SLC25A33, SLC30A9, SLC39A10, SLC3A2, SLC4A7, SLC6A6, SLC6A9, SLC7A5, SLF2, SMARCD1, SOWAHC, SOX15, SPAG5, SPATA31A3, SPG21, SPINT1, SQLE, SRRM2, SRSF9,
STARD3, STARD7, STEEP1, STUB1, STX4, STXBP3, SUZ12, TACC3, TADA2A, TAX1BP1, TBX15, TEN1, THAP5, THRAP3, TIPRL, TKT, TMEM216, TMEM230, TMSB10, TMX2, TNPO1, TOX4, TP63, TRAF2, TRIP13,
TRIR, TSPYL5, TTLL11, TUBG2, TWNK, UAP1, UBA5, UBB, UBE2Q1, UBE2S, UBR2, UBR5, UFC1, UNC119, UQCR10, UQCRB, UQCRQ, USE1, USP18, USP34, VPS4A, VPS52, WASHC2C, WDR54, WDR73,
XRCC1, XRCC2, YAP1, YEATS2, YJEFN3, YTHDF2, ZC3H10, ZER1, ZFX, ZNF143, ZNF283, ZNF285, ZNF469, ZNF506, ZNF593, ZNF730, ZNF91, ZNHIT1, ZRANB2, ZW10, ZWILCH, ZZZ3
